Disease: familial erythrocytosis 6
Species: Danio rerio
Database: Alliance of Genome Resources disease annotations
Description: A primary polycythemia characterized by high oxygen affinity hemoglobin and compensatory polycythemia that has material basis in heterozygous mutation in HBB on chromosome 11p15.4.
Identifier: DOID:0111632
Synonyms: beta-globin type erythrocytosis; beta-globin type polycythemia; ECYT6; erythrocytosis 6
Parent terms: is a primary polycythemia
Evidence codes: IEA electronic annotation

Associated genes (1):
- hbba2 (hemoglobin, beta adult 2): implicated via orthology, IEA based on HBB (Hsa)
